microRNA set: platelet-derived growth factor binding
Species: Homo sapiens
Database: miEAA, miRPathDB GO Molecular function mature

microRNAs (7):
- hsa-miR-29c-3p
- hsa-miR-143-3p
- hsa-miR-29a-3p
- hsa-miR-29b-3p
- hsa-miR-767-5p
- hsa-miR-34c-5p
- hsa-miR-29b-1-5p
